Organism: Sus scrofa
Source: Gene Ontology annotations
Aspect: biological process
Evidence codes: IBA biological aspect of ancestor; IEA electronic annotation

Genes annotated directly (4):
- ERCC1 (ERCC excision repair 1, endonuclease non-catalytic subunit): involved in, IEA
- SLX1A (structure-specific endonuclease subunit SLX1A): involved in, IEA
- SLX4 (SLX4 structure-specific endonuclease subunit): involved in, IEA
- XRCC3 (X-ray repair cross complementing 3): involved in, IBA; IEA

GO term: t-circle formation
A telomere maintenance process that results in the formation of a telomeric circle, or t-circle. A t-circle is an extrachromosomal duplex or single-stranded circular DNA molecule composed of t-arrays. T-circles are involved in the control of telomere length via alternative-lengthening of telomeres (ALT) pathway and telomere rapid deletion (TRD).
Identifier: GO:0090656
Synonyms: telomeric circle formation
Parent terms: is a formation of extrachromosomal circular DNA; part of telomere maintenance via telomere trimming
